# H2AFX

Organism: Homo sapiens
Source: miEAA, miRTarBase mature

microRNAs (52):
hsa-let-7d-5p, hsa-miR-1237-5p, hsa-miR-1287-5p, hsa-miR-133a-5p, hsa-miR-138-5p, hsa-miR-16-5p, hsa-miR-1908-5p, hsa-miR-1910-5p, hsa-miR-218-5p, hsa-miR-219a-1-3p, hsa-miR-24-3p, hsa-miR-2467-5p, hsa-miR-3135b, hsa-miR-3141, hsa-miR-3162-3p, hsa-miR-3180, hsa-miR-3180-3p, hsa-miR-3196, hsa-miR-320a-3p, hsa-miR-328-3p, hsa-miR-3675-5p, hsa-miR-4264, hsa-miR-4467, hsa-miR-4488, hsa-miR-4493,
hsa-miR-455-3p, hsa-miR-4652-5p, hsa-miR-4697-5p, hsa-miR-4706, hsa-miR-4747-3p, hsa-miR-4749-5p, hsa-miR-4767, hsa-miR-4774-5p, hsa-miR-4781-5p, hsa-miR-4786-3p, hsa-miR-484, hsa-miR-5000-5p, hsa-miR-5004-3p, hsa-miR-500a-5p, hsa-miR-501-5p, hsa-miR-5093, hsa-miR-5584-5p, hsa-miR-6090, hsa-miR-6125, hsa-miR-6131, hsa-miR-636, hsa-miR-6510-3p, hsa-miR-652-5p, hsa-miR-663a, hsa-miR-6787-5p,
hsa-miR-6816-5p, hsa-miR-7515
